GO term: negative regulation of antigen receptor-mediated signaling pathway
Species: Homo sapiens
Database: Gene Ontology annotations
Description: Any process that stops, prevents, or reduces the frequency, rate or extent of signaling pathways initiated by the cross-linking of an antigen receptor on a B- or T cell.
Identifier: GO:0050858
Synonyms: down regulation of antigen receptor-mediated signaling pathway; down-regulation of antigen receptor-mediated signaling pathway; downregulation of antigen receptor-mediated signaling pathway; negative regulation of antigen receptor mediated signalling pathway
Parent terms: is a negative regulation of immune system process; is a negative regulation of signal transduction; is a regulation of antigen receptor-mediated signaling pathway
Regulates: negatively regulates antigen receptor-mediated signaling pathway
Child terms with annotated genes: negative regulation of B cell receptor signaling pathway (11); negative regulation of T cell receptor signaling pathway (34)
Aspect: biological process
Evidence codes: IEA electronic annotation

Genes annotated directly (2):
- PTPN11 (protein tyrosine phosphatase non-receptor type 11): involved in, IEA
- PTPN6 (protein tyrosine phosphatase non-receptor type 6): involved in, IEA

Further genes annotated to more specific terms (43):
BTRC CBL CBLB CD160 CD22 CD274 CD300A CD5 CD72 CEACAM1 CSK CTLA4 DGKZ DUSP22 DUSP3 EZR FCGR2B FCRL3 FGL1 FYN GBP1 GPS2 ITPRIPL1 LAG3 LAPTM5
LGALS3 LILRB4 LPXN LYN MIR34A NCK1 PDCD1 PDCD1LG2 PHPT1 PRNP PTPN2 PTPN22 PTPRJ PVRIG SH2D1A SLA2 THY1 UBASH3A
